Phenotype: decreased termination of RNA polymerase II transcription
Species: Schizosaccharomyces pombe
Database: PomBase single-locus phenotype annotations
Description: A cellular process phenotype observed in the vegetative growth phase of the life cycle in which the termination of transcription by RNA polymerase II occurs to a lower extent than normal. Termination of all transcripts, or a subset of transcripts, may be affected.
Identifier: FYPO:0006613
Synonyms: decreased RNA polymerase II transcription termination; decreased termination of RNA polymerase II transcription during vegetative growth; reduced termination of RNA polymerase II transcription
Parent terms: is a decreased transcription during vegetative growth; is a abnormal termination of RNA polymerase II transcription
Child terms with annotated genes: decreased cleavage-dependent termination of RNA polymerase II transcription (2)

Genes whose perturbation gives this phenotype (7):
- cdk9 (P-TEFb-associated cyclin-dependent protein kinase Cdk9): cdk9-T120G (amino_acid_mutation, Not assayed or wild type, Chromatin immunoprecipitation experiment) PMID:29899453
- cft1 (mRNA processing protein Cft1): cft1-665 (unknown, Not assayed or wild type, transcript expression level) PMID:31615333
- ctf1 (cleavage and polyadenylation specificity factor complex subunit Ctf1): ctf1-Tyr260Stop (partial_amino_acid_deletion, Not assayed or wild type, reporter gene assay) PMID:11389847
- dhp1 (5'-3' exoribonuclease Dhp1): dhp1+ (wild_type, Knockdown, transcript expression level) PMID:31615333
- dis3 (3'-5' exoribonuclease subunit Dis3): dis3-54 (amino_acid_mutation, Not assayed or wild type, transcript expression level) PMID:31615333
- res2 (MBF transcription factor complex subunit Res2): res2delta (deletion, reporter gene assay) PMID:11389847
- rna14 (cleavage and polyadenylation specificity factor complex subunit Rna14): rna14+ (wild_type, Knockdown, transcript expression level) PMID:31615333; rna14-393 (amino_acid_mutation, Not assayed or wild type, transcript expression level) PMID:31615333

Further genes annotated to more specific terms (1):
- pac1 (double-strand-specific ribonuclease Pac1)
